Organism: Mus musculus
Source: Alliance of Genome Resources disease annotations
Evidence codes: IEA electronic annotation

Associated genes (1):
- Nod2 (nucleotide-binding oligomerization domain containing 2): implicated via orthology, IEA based on NOD2 (Hsa)

Disease: Blau syndrome
A syndrome characterized by familial granulomatous arthritis, uveitis and skin granulomas. It has material basis in heterozygous mutations in the NOD2 gene.
Identifier: DOID:0050678
Synonyms: ACUG; arthrocutaneouveal granulomatosis; BLAUS; familial granulomatosis, Blau type; Familial Juvenile Systemic Granulomatosis; Granulomatous inflammatory arthritis, dermatitis, and uveitis, familial
Parent terms: is a autosomal dominant disease; is a uveitis; is a synovitis; is a arthritis; is a Early-Onset Sarcoidosis
